Organism: Mus musculus
Source: miEAA, miRWalk Pathways mature

microRNAs (71):
mmu-let-7b-5p mmu-miR-101a-3p mmu-miR-103-3p mmu-miR-107-3p mmu-miR-122-5p mmu-miR-124-3p mmu-miR-126a-3p mmu-miR-133a-3p mmu-miR-133a-5p mmu-miR-136-5p mmu-miR-143-3p mmu-miR-145a-5p mmu-miR-148a-3p mmu-miR-149-5p mmu-miR-150-5p mmu-miR-155-5p mmu-miR-15a-5p mmu-miR-16-5p mmu-miR-17-5p mmu-miR-181a-1-3p mmu-miR-181a-5p mmu-miR-18a-5p mmu-miR-190a-5p mmu-miR-195a-5p mmu-miR-19b-3p
mmu-miR-1a-3p mmu-miR-200a-3p mmu-miR-200b-3p mmu-miR-200c-3p mmu-miR-205-5p mmu-miR-20a-5p mmu-miR-20b-5p mmu-miR-210-3p mmu-miR-214-3p mmu-miR-216a-5p mmu-miR-217-5p mmu-miR-219a-5p mmu-miR-21a-5p mmu-miR-223-3p mmu-miR-24-3p mmu-miR-26a-5p mmu-miR-297a-5p mmu-mir-29a mmu-miR-29a-3p mmu-miR-29b-3p mmu-miR-29c-3p mmu-miR-301b-3p mmu-miR-30a-5p mmu-miR-30e-5p mmu-miR-31-5p
mmu-miR-324-3p mmu-miR-340-5p mmu-miR-34a-5p mmu-miR-34b-5p mmu-miR-34c-5p mmu-miR-362-5p mmu-miR-425-5p mmu-miR-429-3p mmu-miR-449a-5p mmu-miR-451a mmu-miR-486a-5p mmu-miR-497a-5p mmu-miR-503-5p mmu-miR-511-3p mmu-miR-541-5p mmu-miR-709 mmu-miR-758-3p mmu-miR-7b-5p mmu-miR-9-5p mmu-miR-93-5p mmu-mir-98

microRNA set: WP85 Focal Adhesion
